GOBP_REGULATION_OF_PROTEIN_LOCALIZATION_TO_CILIARY_MEMBRANE
Homo sapiens, MSigDB 2026.2.Hs, GO biological process

regulation of protein localization to ciliary membrane

Exact source: GO:1903567

Members (5):
IFT27, GRK2, ARRB1, EFCAB7, LZTFL1
